Signal transduction inhibitor
Homo sapiens, Human Protein Atlas

Genes (49):
- ARRB1 (arrestin beta 1)
- ARRB2 (arrestin beta 2)
- CISH (cytokine inducible SH2 containing protein)
- GSK3A (glycogen synthase kinase 3 alpha)
- GSK3B (glycogen synthase kinase 3 beta)
- KBTBD6 (kelch repeat and BTB domain containing 6)
- KBTBD7 (kelch repeat and BTB domain containing 7)
- LDLRAD4 (low density lipoprotein receptor class A domain containing 4)
- MFHAS1 (multifunctional ROCO family signaling regulator 1)
- NLRP2B (NLR family pyrin domain containing 2B)
- PAK1IP1 (PAK1 interacting protein 1)
- PMEPA1 (prostate transmembrane protein, androgen induced 1)
- PRR5L (proline rich 5 like)
- PYDC1 (pyrin domain containing 1)
- PYDC2 (pyrin domain containing 2)
- RGS1 (regulator of G protein signaling 1)
- RGS10 (regulator of G protein signaling 10)
- RGS11 (regulator of G protein signaling 11)
- RGS12 (regulator of G protein signaling 12)
- RGS13 (regulator of G protein signaling 13)
- RGS14 (regulator of G protein signaling 14)
- RGS16 (regulator of G protein signaling 16)
- RGS17 (regulator of G protein signaling 17)
- RGS18 (regulator of G protein signaling 18)
- RGS19 (regulator of G protein signaling 19)
- RGS2 (regulator of G protein signaling 2)
- RGS20 (regulator of G protein signaling 20)
- RGS21 (regulator of G protein signaling 21)
- RGS22 (regulator of G protein signaling 22)
- RGS3 (regulator of G protein signaling 3)
- RGS4 (regulator of G protein signaling 4)
- RGS5 (regulator of G protein signaling 5)
- RGS6 (regulator of G protein signaling 6)
- RGS7 (regulator of G protein signaling 7)
- RGS7BP (regulator of G protein signaling 7 binding protein)
- RGS8 (regulator of G protein signaling 8)
- RGS9 (regulator of G protein signaling 9)
- RGS9BP (regulator of G protein signaling 9 binding protein)
- RIPOR2 (RHO family interacting cell polarization regulator 2)
- SCAI (suppressor of cancer cell invasion)
- SEC14L1 (SEC14 like lipid binding 1)
- SNX13 (sorting nexin 13)
- SOCS1 (suppressor of cytokine signaling 1)
- SOCS2 (suppressor of cytokine signaling 2)
- SOCS3 (suppressor of cytokine signaling 3)
- SOCS4 (suppressor of cytokine signaling 4)
- SOCS5 (suppressor of cytokine signaling 5)
- SOCS6 (suppressor of cytokine signaling 6)
- SOCS7 (suppressor of cytokine signaling 7)
